# CAGAACA

Organism: Mus musculus
Source: miEAA, miRBase Seed family mature

microRNAs (1):
mmu-miR-7243-3p
